# regulation of sister chromatid cohesion

Organism: Rattus norvegicus
Source: Gene Ontology annotations
Aspect: biological process
Evidence codes: IEA electronic annotation; ISO sequence orthology

Any process that modulates the frequency, rate or extent of sister chromatid cohesion.

Genes annotated directly (1):
- Bub1 (BUB1 mitotic checkpoint serine/threonine kinase): involved in, IEA; ISO

Further genes annotated to more specific terms (19):
Sgo2 Macroh2a1 Ctnnb1 Recql4 Wapl Slf2 C1h11orf98 Atrx Tnks Fen1 Axin2 Ddx11 Rad21 Nsmce2 Slf1 Naa10 Sfpq Smc5 Trir

Identifier: GO:0007063
Parent terms: is a regulation of cell cycle process; is a regulation of chromosome organization
Regulates: regulates sister chromatid cohesion
Child terms with annotated genes: regulation of maintenance of sister chromatid cohesion (11); negative regulation of sister chromatid cohesion (6); positive regulation of sister chromatid cohesion (12); regulation of centromeric sister chromatid cohesion (5)
